C2CD2L (Homo sapiens): relations recorded in curated interaction databases

C2CD2L interacts with ABTB2 (BioGRID) [PMID 33961781]; ACVR2B (BioGRID) [PMID 33961781]; AMIGO1 (IntAct) [PMID 32296183]; AQP6 (IntAct/BioGRID) [PMID 32296183]; ARL13B (IntAct/BioGRID) [PMID 32296183]; ATP2A1 (BioGRID) [PMID 34079125]; BCAP31 (BioGRID) [PMID 34079125]; BIK (IntAct) [PMID 32296183]; BMI1 (IntAct) [PMID 34316702]; BRWD3 (BioGRID) [PMID 31753913]; BTNL3 (BioGRID) [PMID 33961781]; C3orf52 (BioGRID) [PMID 33961781]; CA9 (BioGRID) [PMID 28692057]; CD79A (IntAct/BioGRID) [PMID 32296183]; CFTR (IntAct) [PMID 36012204]; CHODL (IntAct/BioGRID) [PMID 32296183]; CISD2 (IntAct/BioGRID) [PMID 32296183]; CKAP4 (BioGRID) [PMID 34079125]; CLRN1 (IntAct/BioGRID) [PMID 32296183]; CNGA3 (IntAct/BioGRID) [PMID 28514442, 33961781]; CPEB2 (BioGRID) [PMID 22157746]; CXCR3 (IntAct/BioGRID) [PMID 32296183]; DERL1 (BioGRID) [PMID 34079125]; EBP (IntAct/BioGRID) [PMID 32296183]; ELOVL5 (IntAct/BioGRID) [PMID 32296183, 34079125].
C2CD2L interacts with EMD (BioGRID) [PMID 34079125]; EPB41 (HPRD) [PMID 16368544]; ERGIC3 (IntAct) [PMID 32296183]; ESR1 (IntAct/BioGRID) [PMID 31527615]; ESR2 (BioGRID) [PMID 29509190]; EVA1B (BioGRID) [PMID 33961781]; FCER1G (BioGRID) [PMID 32296183]; FSHR (IntAct/BioGRID) [PMID 28514442, 33961781]; GJA8 (IntAct/BioGRID) [PMID 32296183]; GJB1 (IntAct/BioGRID) [PMID 32296183]; H2BC21 (IntAct/BioGRID) [PMID 30021884]; HDAC2 (BioGRID) [PMID 30737378]; HIBADH (IntAct/BioGRID) [PMID 32296183]; HSD17B11 (BioGRID) [PMID 34079125]; HSD3B7 (BioGRID) [PMID 34079125]; ICOSLG (IntAct/BioGRID) [PMID 28514442, 33961781]; IL17RA (BioGRID) [PMID 33961781]; IL17RC (IntAct/BioGRID) [PMID 28514442]; IL20RA (IntAct/BioGRID) [PMID 28514442, 33961781]; IL3RA (IntAct/BioGRID) [PMID 32296183]; KCNA2 (BioGRID) [PMID 33961781]; KCNS3 (IntAct/BioGRID) [PMID 28514442, 33961781]; KRAS (IntAct/BioGRID) [PMID 30194290, 34079125]; LEPROTL1 (IntAct) [PMID 32296183]; LRRC59 (BioGRID) [PMID 34079125].
C2CD2L interacts with MARCHF4 (BioGRID) [PMID 33961781]; MFSD5 (IntAct/BioGRID) [PMID 32296183]; MRAP2 (IntAct/BioGRID) [PMID 28514442, 33961781]; MUC1 (IntAct/BioGRID) [PMID 32296183]; NRAS (IntAct/BioGRID) [PMID 30194290]; NRP1 (BioGRID) [PMID 34709727]; NRSN1 (BioGRID) [PMID 33961781]; NUP155 (BioGRID) [PMID 34079125]; OPRM1 (IntAct/BioGRID) [PMID 32296183]; OTULINL (BioGRID) [PMID 31056421]; PCDHA12 (IntAct/BioGRID) [PMID 28514442, 33961781]; PCDHA8 (BioGRID) [PMID 33961781]; PCDHAC1 (IntAct/BioGRID) [PMID 28514442, 33961781]; PCDHAC2 (IntAct/BioGRID) [PMID 28514442, 33961781]; PCDHB11 (IntAct/BioGRID) [PMID 28514442, 33961781]; PCDHB16 (IntAct/BioGRID) [PMID 28514442, 33961781]; PCDHB3 (BioGRID) [PMID 33961781]; PCDHB7 (IntAct/BioGRID) [PMID 28514442, 33961781]; PCDHGB1 (IntAct/BioGRID) [PMID 28514442]; PCDHGB2 (BioGRID) [PMID 33961781]; PCDHGB4 (IntAct/BioGRID) [PMID 28514442, 33961781]; PCDHGB5 (BioGRID) [PMID 33961781]; PCDHGC4 (BioGRID) [PMID 33961781]; PDZK1IP1 (IntAct/BioGRID) [PMID 32296183]; PRKCQ (IntAct/BioGRID) [PMID 28514442, 33961781].
C2CD2L interacts with RAB35 (BioGRID) [PMID 34079125]; REEP2 (IntAct/BioGRID) [PMID 32296183]; REEP4 (IntAct/BioGRID) [PMID 32296183]; RHOB (BioGRID) [PMID 34079125]; RIGI (BioGRID) [PMID 32513696]; RMDN3 (BioGRID) [PMID 32877691]; RPN1 (BioGRID) [PMID 34079125]; RPN2 (BioGRID) [PMID 34079125]; SCAP (BioGRID) [PMID 33961781]; SDCBP (IntAct/BioGRID) [PMID 32296183]; SEC61B (BioGRID) [PMID 34079125]; SEC62 (BioGRID) [PMID 34079125]; SLC10A6 (IntAct/BioGRID) [PMID 32296183]; SLC18A1 (IntAct/BioGRID) [PMID 32296183]; STIM1 (BioGRID) [PMID 34079125]; STX7 (BioGRID) [PMID 34079125]; TMEM14B (IntAct/BioGRID) [PMID 32296183]; TMEM179B (IntAct/BioGRID) [PMID 32296183]; TMEM248 (IntAct) [PMID 32296183]; TMEM31 (BioGRID) [PMID 32296183]; TMEM86B (IntAct/BioGRID) [PMID 32296183]; TMEM88 (IntAct) [PMID 32296183]; TMEM9 (IntAct/BioGRID) [PMID 32296183]; TMPO (BioGRID) [PMID 34079125]; TMPRSS2 (IntAct/BioGRID) [PMID 32296183].
C2CD2L interacts with TMPRSS4 (BioGRID) [PMID 34709727]; TMT1A (BioGRID) [PMID 34079125]; TMX2 (IntAct/BioGRID) [PMID 32296183]; TOP3B (BioGRID) [PMID 35748872]; UMODL1 (BioGRID) [PMID 33961781]; VAPA (BioGRID) [PMID 35271311]; YWHAG (IntAct/BioGRID) [PMID 28514442, 33961781]; ZDHHC12 (BioGRID) [PMID 33961781]; ZDHHC15 (IntAct) [PMID 32296183]; ZFPL1 (BioGRID) [PMID 34079125]; ZNRF4 (IntAct/BioGRID) [PMID 28514442, 33961781].